# X-linked properdin deficiency

Organism: Rattus norvegicus
Source: Rat Genome Database disease ontology annotations
Evidence codes: ISO sequence orthology

A complement deficiency characterized by decreased plasma levels of complement factor properdin and increased susceptibility to Neisseria species infections that has material basis in homozygous or hemizygous mutation in PFC on chromosome Xp11.23.

Genes annotated directly (1):
- Cfp (complement factor properdin): ISO from OMIM; ISO from ClinVar PMID:10698340; ISO from CTD PMID:10909851

Identifier: DOID:0111768
Synonyms: CFPD; CFP-RELATED CONDITION; complement factor properdin deficiency; PFD; properdin deficiency, type 1; Properdin Deficiency, Type I
Parent terms: is a X-linked recessive disease; is a complement deficiency
